NFKB2 (nuclear factor kappa B subunit 2)
Homo sapiens, ChEA3 tissue library, liver

Content: genes co-expressed with the factor in samples of this tissue

Co-expressed genes (300):
RELB KDM6B SBNO2 NFKBID STAB1 USP36 NFKB1 HSPH1 ASTL DNAJA4 DENND3 NPAP1P6 CHORDC1 RTP5 ICAM1 PLEKHG2 STAB2 GOT2P1 HIVEP2 DNAJB6 REL RRP12 FOSL2 SFPQ MARK2P6
FUS HSP90AA1 HNRNPH1 IL3RA RELT ANKLE2 RP4-633H17.2 ARIH1 TCF4 HSPD1 FMNL1 RP11-39E3.4 SH2D4B SEMA4A ICOSLG MYO15B ARHGEF7 TICAM1 PTPRE AP000769.1 ELL ZC3H12A NOTCH1 JMJD1C NFKBIE
ITPRIP FBRS DOT1L HSPA1A PGS1 RP11-39E3.5 BBS5 TAMALIN MARK3P3 MICAL1 SF3A2 ZSWIM4 SMG1P1 BLOC1S6 ARHGAP4 RHBDF2 SOD2 NUP98 PLEKHM1P1 CCDC9 AC255361.1 SF1 MACF1 SH3TC1 CEP295NL
UBR4 RFX1 SH2B2 PLK3 CNKSR3 MED15 SMG1 TLNRD1 DENND5A KCNH4 BAHCC1 NFATC1 GPR132 MSI2 VASP KCNK7 MAP1S SAMD4B DUSP8 CHD2 ZNF335 RIPOR1 MED26 SLC24A1 JAK3
TNK2 TRAF1 EHBP1L1 PLEKHM2 SMG1P3 FLYWCH1P1 DNTT RBPMS2P1 MAP3K10 ITPKB UBALD2 AOX2P UPP1 MORC4 MYO9B GAK PPRC1 STARD9 RNF44 FBRSL1 DCAF15 NPM1P24 C15orf40 SLC43A2 ILF3
MIDN NR4A1 RAG1 GTPBP1 CSNK1D RAPGEF1 ATG16L2 CEBPB KLF16 HNRNPA2B1 CD83 SHANK3 GRAMD1A RPL3P6 TNFAIP2 CTD-2396E7.7 SYNGAP1 CIC CRLF2 ZYX RP11-403N16.5 WHRN PIM3 NLRP3 KIF21B
CAPN15 NBEAL2 DGKZ TMEM45A PLXND1 AC007253.1 RTEL1-TNFRSF6B RELA PIEZO1 AXIN1 SLC38A9 BICRA TYK2 RP11-192H23.4 RP11-361M10.3 GNA15 TNFAIP3 GAB2 ATXN2L SAFB2 LMTK1 DDX3X ZNF865 CHRNA10 CLASRP
MZB1 SH2B3 PFKFB3 ARHGAP27 RP11-486B10.4 TNRC18 ZNF598 MRNIP MED25 ATP5PDP4 FBXO46 TGFB1 AGAP2 CFLAR RP11-43D4.2 ANKRD11 GMIP HLA-DPA2 SPI1 OR2B11 ARHGDIA REXO1 DCLK2 PRKD2 WAS
SOCS3 PHRF1 FBXL14 AP5Z1 MARK2P17 IGHV3-41 ARID1B MLKL PITPNM1 CIITA MAP3K6 PPP1R16B INPP5E PKD1P1 AP5B1 MFSD12 IRS2 IGHG2 FOSB GPR84 DOK3 ARTN DENND4B NCF1C IRF1
LIMK2 XAB2 HES4 MAFG SIN3B KLC1 NPEPL1 RP1-47A17.1 PPP1R12C OTUD1 PKN1 ITGAX RDH13 ATP2C1 ANO8 WDFY4 PSD MAPKAPK2 DYNLT4 PPAN-P2RY11 TRA2B METTL21A SLC8B1 ARRB2 NANOGP9
MEF2D MAP3K3 TLE3 CYB5D1 ZBTB17 FLT4 POU2AF1 ASXL1 MLXIP HLA-DQA1 MNT FAM157A IGHJ3P CSNK1G2 METRNL SART1 SSH1 ZNF70P1 MMP19 RP1-168P16.3 ABCA13 TNIP2 DEFT1P CACTIN ZNF628
NCF1 HSPA7 LRCH4 MMP25 RANGAP1 RFX2 EGR4 MAPK8IP3 LLNLF-173C4.2 SLC15A3 BRF1 RAPGEF5 NCF1B DHX34 PPP1R26P1 KLF2 PLCB2 C5AR1 FBXO41 SCAF1 ANKRD33B RNF19B HERC1 APOBR IL4I1
